Organism: Mus musculus
Source: Gene Ontology annotations
Aspect: molecular function
Evidence codes: IEA electronic annotation; ISO sequence orthology; ISS sequence or structural similarity

Genes annotated directly (1):
- Shank1 (SH3 and multiple ankyrin repeat domains 1): enables, ISS; ISO; IEA

GO term: somatostatin receptor binding
Binding to a somatostatin receptor.
Identifier: GO:0031877
Parent terms: is a neuropeptide receptor binding
